Curated Gene Ontology annotations of one organism
Evidence codes: EXP inferred from experiment; IDA direct assay

extracellular region (cellular component, GO:0005576)
- DN0207_06030 (3-O-beta-L-arabinopyranosyl-alpha-L-arabinofuranosidase): located in, EXP PMID:38047276

choloylglycine hydrolase activity (molecular function, GO:0045302)
- I3QNT6 (Choloylglycine hydrolase/NAAA C-terminal domain-containing protein): enables, IDA PMID:25470405

Organism: Bifidobacterium pseudocatenulatum
